# acyl-CoA metabolic process

Organism: Canis lupus familiaris
Source: Gene Ontology annotations
Aspect: biological process
Evidence codes: IBA biological aspect of ancestor; IEA electronic annotation

The chemical reactions and pathways involving acyl-CoA, any derivative of coenzyme A in which the sulfhydryl group is in thiolester linkage with an acyl group.

Genes annotated directly (3):
- LOC481634: involved in, IEA; IBA
- BAAT (bile acid-CoA:amino acid N-acyltransferase): involved in, IEA; IBA
- ACOT8 (acyl-CoA thioesterase 8): involved in, IEA; IBA

Genes annotated directly: involved in, IBA; IEA (4):
ACOT7, ACSM3, LOC479821, ACSM5

Genes annotated directly: involved in, IEA (8):
ACLY, ACOT11, ACOT12, ACOT6, ACOT9, LOC479822, MLYCD, OXSM

Further genes annotated to more specific terms (49):
ABCD1 ACACA ACACB ACAT1 ACSL3 ACSL4 ACSL5 ACSL6 ACSS1 ACSS2 BCKDHA DBT DGAT1 DGAT2 DLAT DLD DLST ELOVL1 ELOVL3 ELOVL4 ELOVL5 ELOVL6 ELOVL7 FAR1 FAR2
GCDH GLYAT HMGCS1 HMGCS2 HSD17B4 LOC119869267 LOC119879505 MCEE MMUT MVD MVK NME1 NUDT19 NUDT7 NUDT8 OGDH PCCA PDHA1 PDHX PMVK PPCS SUCLA2 SUCLG2 THEM5

Identifier: GO:0006637
Synonyms: acyl-CoA metabolism
Parent terms: is a nucleoside phosphate metabolic process; is a sulfur compound metabolic process; is a purine-containing compound metabolic process
Child terms with annotated genes: acetyl-CoA metabolic process (21); succinyl-CoA metabolic process (10); fatty-acyl-CoA metabolic process (28); L-methylmalonyl-CoA metabolic process (1); acyl-CoA biosynthetic process (26); benzoyl-CoA metabolic process (1); malonyl-CoA metabolic process (7)
